Organism: Homo sapiens
Source: Enrichr library TISSUES Experimental 2025
Set type: genes or proteins expressed in a tissue or cell type
Resource: https://tissues.jensenlab.org/Search

Genes (3247):
RNF10 LRRC69 LRRC4C CCDC172 TBPL1 LRRC15 CARD14 RPL10L FAM151B MAT2B UNC50 PRPF19 CAPZA3 HSDL2 IFI35 SERPINE2 TFF3 ARF4 AKAP8L HAT1 CCDC30 RHOB MARK3 ACADSB ATP1B1
TSNAX WNT3A LGALS1 KGD4 GLYR1 ATP5MF MKKS LRFN2 EIF3J KXD1 GPR88 SPG7 GTF2A2 SHISA6 YIPF4 NUP98 PLEKHG4B ZDHHC20 HNRNPA2B1 NANS FRAT2 UQCRH NPM1 PDLIM3 RIMS2
DHRS3 CFAP47 TOMM20L FUS SMOC2 GET1 U2AF1L4 ARF1 SEMA4B ULK3 CITED2 CLRN3 CDX2 TRIM58 FNBP1L SLCO1A2 ACE2 A1CF F2RL1 MPC1 RAD23A GYG1 SLC2A2 RNF187 UNC5CL
SRSF4 CRABP1 PCDHAC2 RRBP1 LSM7 OCIAD1 KRTAP8-1 CKAP5 RNPC3 CNOT3 LAMP5 CENPI YIPF2 CD1B DNAI4 GPAA1 ETFRF1 CSDC2 NFATC2IP PDGFRA ZNF541 AZIN1 TTC19 SRP54 RPSA
ZSCAN18 PTRHD1 GLI2 BTG1 CS GPR27 SARAF ALYREF DLX2 GSR KAT8 FSIP2 SRRM2 IL36B PADI3 APPL2 PUF60 CNOT9 RALGPS1 LOC107987479 TRIM44 MINK1 VASH2 COX6C NDUFB6
ATP6V1A GPHRA PHKG2 GSTK1 RHOC MRPL52 SRSF1 TEX261 KRT19 TFCP2L1 SLC35A1 TESK1 KHDC3L ACSF2 TMEM233 MTFR1 MYO7B TMEM147 COTL1 LCNL1 CNN2 GFER HMHB1 LUC7L RPL5
ZFC3H1 AQP3 CASP7 ENTREP2 KRTAP21-3 CCNL2 SUCLG2 TMCO1 UBE2U FOXN4 TRIM60 PBXIP1 ESRP2 NUDT12 EPHA8 TUBG1 SYNCRIP DCAF8L1 ADAMTS20 HM13 DPAGT1 VEGFB LPAR4 NR1H4 CDCA3
TAOK3 NDUFB3 TMEM253 PALLD LKAAEAR1 TENT2 ANP32E ABCG8 STK26 TNFRSF6B OTUD7A TRIAP1 PIK3R2 RSL24D1 OTOL1 ZNF488 RIPK1 AMFR CRIP2 DAPK2 FBLN5 CD151 EIF2S3B NDRG1 ANKRD30A
EYA2 CFAP299 PDCD2 SPSB3 DEPDC7 SMAP1 KRTAP22-1 TCEA1 COX4I1 SSRP1 RPL23A MRPL4 VPS35 HTRA1 ELP2 ITM2B ILKAP CST3 ABCA12 SYT6 EPHX1 CDC16 SRRM4 DYNC1LI2 TACC2
SHMT1 IL13 TMED9 THBS1 SMG5 CCDC160 VAMP7 GTF3C5 SDF4 LRRC74A MMP26 RPL37 SLC9A3 PLOD3 NAA20 SLC20A1 TDRD1 IL1RAPL1 TSPAN32 CLDN9 PPFIA2 EIF4G1 UQCRFS1 FRMPD2 CHCHD1
ABCD3 TRIB1 ELF3 TRIM25 CYP3A4 CFAP61 GALNT3 RPL27A UCHL5 FPR2 GAA PLEKHA1 MMP12 FAM177A1 AIRE ACAA2 TMBIM1 CCDC159 DPPA2 SUCLA2 AOC1 FZD10 POLL CES3 MUTYH
BAIAP2L2 OVCH1 LRPAP1 RRP36 IKZF2 RPS9 KCNJ15 RAD23B TRPC1 PRCP SETD3 FGF19 ADAD1 ACAP1 IGF2BP3 ALG14 OR52N1 CMIP IDS ACTR10 GADD45A NAP1L1 SPAG16 ARHGAP39 SRSF6
TRA2A MCF2 PPP1R7 TVP23A LPIN2 GABARAP GCNT1 CASK XPNPEP2 DGCR2 DYM MRPS11 KRABD2 TRABD TBC1D10B SCRN3 HMGN5 PPDPF MYCBPAP FAT4 NCKAP1 PLAC8 ECT2L ADAD2 ENTPD5
SLC25A20 PPP1R12C ARFRP1 NDUFB10 SOBP TXN2 CASP6 TMEM9B CANT1 PLCXD3 BHLHE40 POU2F1 VAMP2 TMEM167B PAFAH1B1 EMC4 LOC102724023 MOB4 LZTR1 ARFGAP2 RND3 PIGT RANGAP1 TMEM225 TUFM
BCKDK SRSF11 CD300LG DECR2 RPL7A KDM2A GID8 DAD1 PRXL2B EPS8 PROKR1 INPP5D NMRAL1 THY1 KLF6 TMEM218 CTDSP1 YY1AP1 RAET1E CA13 HTATSF1 POFUT1 AUP1 COPZ1 ST6GALNAC1
WBP2 AKR7A3 VDAC2 SFRP2 CDH23 PDZD11 PCLAF JMJD8 ARHGDIB RMDN1 TPRN KRTCAP2 MARK2 CPT2 MCTS1 STK32B KIF6 RRAS ATP5PF OAF GBA2 SNX7 OAT PPIC CD3D
XAF1 PCDHB12 PAQR8 NOX4 POGLUT2 IRF2BP2 APMAP SLC35A4 UMOD CDC42EP5 PERP NDUFA2 CBY1 RBL2 SELENOS GALT LUZP1 ABAT GRTP1 SMIM24 SCAPER DCAF11 COA1 MOV10 LSP1
PPP2R5A REG1A CLDN6 NONO RBM39 ADAM10 PIM2 TXNDC11 DNAJC21 IRF6 ZNF549 TBK1 REPIN1 HNRNPK TMEM123 STMN4 POLR2G MACROD1 TRAM1 GOLIM4 ACBD6 TMX3 DLGAP2 GCC2 GET3
SLX4IP PDLIM7 REEP5 CD48 PLCL1 COMT ATP6V0B DRC10 PCGF3 GTF3C6 FBH1 SCN1A XKRX PRKAA1 AIMP1 TP53AIP1 NUMB LGALS3 CTSA NPDC1 TNPO1 TMA7 INSIG1 PPIF TNFRSF12A
GIPC1 SZRD1 ADAM22 CTNNA3 CCL28 KCNE5 POLR2H TBR1 OTOR SULT1A1 MTCH1 SLC9B2 ATG101 SPNS2 HOXC5 ETFB LARP4B LDHAL6A VPS51 NDEL1 ASL MAN1B1 PTBP3 PCDHB10 MARF1
G3BP1 KCNH3 ADA COMMD4 PCYT1A SPEF1 EWSR1 MTIF3 AACS ALDOB PPP1R12A H2AC6 ATP6V1E1 PI4K2B CCNL1 CNNM3 LSM5 NDUFS5 LRRC4 KRTAP23-1 SPG21 DACH2 APBA1 CARD16 MAD2L1BP
TREM1 LRRC53 AJAP1 NSUN2 MED14 MRS2 TM4SF4 ECE1 GUCA2B RAN OSGEP SLC44A2 ITGBL1 UHMK1 MKNK1 LOC400499 SQOR RBM26 BLOC1S6 ACO1 SLIRP RPL22L1 MS4A10 OTC CD58
IER3IP1 SLC35G1 EDARADD GSTO1 CELSR2 RPN2 ALG3 FBLIM1 DCLK1 KLHL14 ABCA9 SLC9C1 DPM3 COL20A1 MDK GOLGA8A ATG4B RNF130 DVL2 POLD4 EIF2B2 CYSLTR2 GRPEL1 NOP56 MRPS14
GATM ADIPOR1 TCEA3 GFPT1 OR10Q1 POGZ URM1 TMEM74 QDPR DQX1 RPL36 NUDT17 COCH QARS1 FASTKD4 CHST5 TMEM63A CHMP4C PNLIP CAV1 MFAP4 DUSP19 RTF1 EIF3CL WDR20
WNK1 PRG2 FAM162A DNAJC7 OR51M1 TM4SF5 ZNF816-ZNF321P ASAH2 TOMM7 FKBP3 SLC24A4 DPM1 MTCH2 RAB5B ANKRD11 ELOC CIAO1 CLVS1 COX5A IGDCC3 TPP2 SLC35B1 CKMT1B GET4 POP5
COPG2 TMPRSS11D RAB24 XKR3 NQO1 GRAMD2A NR4A1 REPS1 GPS1 AP3S1 TAS1R1 PCDHB11 NETO2 RPL23 STAMBP CNN1 DNASE1L2 SH3BP4 IL36R MCU EIF4A3 ARL13A ARGLU1 HHLA2 VPS26A
MRPS23 SLC15A5 HNRNPAB CELF1 RHOQ YME1L1 RNF14 SMARCA4 DDIT3 CUEDC2 RTN4RL2 S100G SF3B2 BECN1 RAVER2 ARHGAP15 KLF10 TNFRSF1A NFIL3 NEUROD4 CYBB MINPP1 PFN1 NFYC CYP2C9
LENEP MRPL14 CCNDBP1 SSR1 SCAMP4 LSM4 EHMT1 PPEF2 CHTOP KLRG2 SCGB1D1 PMVK LACTB ENTPD8 ARL4A GJC3 COG1 TSPAN12 MDH2 GLRX AKAP1 KLHL30 ABCA5 MTA2 ETF1
RPS19 SMCO3 SPTSSA CLIC5 MRPS5 RBM47 CLYBL YPEL3 DTD1 SFXN1 HMCN1 GLRX3 DUSP3 CHIA DEFA5 CCDC7 RMND5B PPP4C DNAJB11 FAM111A HEXB DRAM2 APOA4 SLC28A2 ACP5
KDM3A MT1F PLPP3 MAPK6 ATP5F1D EFTUD2 NPC1L1 DLG1 WDR83OS INTS8 TMEM14B SH2D3A SMARCE1 CCL5 RCOR2 GDE1 HIF1A SYPL1 CARHSP1 CREB3L2 ZNF384 IMPACT MANSC1 HNRNPL ZNRD2
PLIN3 COX5B XRCC6 NDUFB9 DPYSL4 RAB20 SART3 PDCL2 TRAF7 COXFA4 PCYT2 DAZAP2 DDX23 EMP1 SPSB1 RCC2 SH2D1B RAPGEF2 CYTIP ATP6V0C BCAS1 C1QTNF12 ZCCHC9 ECH1 LYPD3
VAMP3 CCL18 U2SURP ATP5F1A YPEL4 MORN4 BCLAF1 SUGP1 ERCC5 OSTF1 CDK9 CANX EMB FUT6 FASLG TSR3 HADH RPS28 SINHCAF DR1 GAST RIDA TNIP3 YIF1B GLS2
DNAAF6 SERPINB1 NOL4L AGPAT3 POMP AP1G1 SCTR SPAG9 ZBED2 PEPD INO80E CHRAC1 NUCB2 AKR1B10 BTBD2 ITIH3 MRPL15 EEF1D WASHC4 HAX1 CNOT11 CHODL NKX3-2 SLC4A5 SLC39A14
TMC4 TMEM140 PREB DHRS4L2 SLC22A14 H1-8 PRPF31 MMUT SSR3 USP14 IMPA2 XPNPEP3 EGLN1 LMNB1 LLGL2 INPP5A CHRNA4 AKIRIN1 AAGAB TMEM243 DYNLT1 HSD17B12 EIF3I TCIRG1 LYRM1
SPHK2 SNRNP40 TMEM63C PRMT5 SLC4A8 H2AP SLC39A1 FNDC4 YTHDF1 CELSR3 EPCAM FJX1 ARRB2 TRIB3 MAGI1 TMEM54 MRPL16 MAPK4 SBDS STX18 KCTD12 DSC3 EIF2B4 CTSL WDR12
ZNF207 BBOX1 CLINT1 KRT86 H2AC20 PSME2 TNIP2 STEAP3 CCDC150 H3-4 SH3BP2 ANKH RPL13A RSPRY1 RNF34 ELAC2 ANXA5 DERA DLGAP1 EMILIN3 SDHAF2 FREM2 BCCIP TBC1D1 HADHA
TMEM59 MRPL42 USP39 ZNF571 POLR2E CUL4A BIRC7 PLEKHB2 DCTD CORO1A GARIN4 ASIC2 XRN2 MCCC1 TMEM87A ALDH1B1 MPST PIK3C3 CERK AP3D1 TXNDC12 RTCA ISG20 KCNJ6 EXT1
KHDC4 PSME3 NSMCE2 SLC6A15 PLEKHO1 RDH14 KLHDC8A UBE2D2 CACNG1 FCHO2 ENO1 CYTH2 FKBP8 CTSE RPP25L ST14 RAB5A SRI OR4C3 NDUFA13 WIPF1 MPPE1 TUBGCP6 COPB2 GPD1
NDUFA10 PIGF LRRC3B CHCHD3 ANKRD28 COX14 SNF8 NPR1 C1QBP ISCA1 OCIAD2 NOBOX LHX1 ADGRG1 MADD CFDP1 SHROOM4 SERINC4 NLRC5 MRPL39 INPPL1 FAM9B GTF2B ZMYND10 UGP2
TM4SF20 PLET1 CLCA1 LRRC72 THOC7 TMF1 DPP8 CCL20 SNURF FBXL6 ARSA C1QTNF2 CAMK1G RAP1B FN3K ZNF302 DEDD LAMTOR5 BCL2L15 LMOD1 MRPS24 FAM47E-STBD1 PHEX LYPD1 TP53INP2
EVC2 CPSF7 SLC67A1 TRPM4 TFDP1 SLC25A5 DCAF13 IFITM3 RNF149 SAP30L ARL6IP5 PCMTD2 P2RX4 RPP30 MYO1A HROB AP2S1 PLP2 RSRC2 NDP RMDN3 DNAJB1 ZNF471 ECHDC2 ROMO1
ACSS3 GDI2 KMT2E H2AC21 TMEM184C SH2B1 ANKRD30B MYH14 KASH5 CDHR5 SMCO4 NUMA1 KMT5B PEX5 EIF5B PIGR HOXB9 RIPPLY2 H2AC11 CCIN PSMC3 ALDH6A1 UMAD1 CSNK2A2 TIMP4
PEX13 GTF2F2 ALKBH7 FAM3D PIP5KL1 NDUFA8 SLC35A5 GPR31 NAP1L5 C1QL2 RAB6A MANBAL TMEM14A ACE INSRR VSTM2L TOM1 CHERP RNF17 MRPL55 TRAPPC3 PCSK7 ZNF454 ZNF70 INTS10
SGCB GPA33 LYPD2 ANAPC13 SF3A2 ELP5 PSMD11 IMPDH2 TMEM181 PFKFB4 CYP3A5 TCP11X2 COQ10B HESX1 ZMAT2 PEX26 IP6K2 NCAM2 SC5D ACOT6 SMIM15 VAV2 GIPC3 RTN3 PGPEP1
ERN2 CENPX NDUFA12 HMGCR NMI USP36 MCEE NDUFA1 SLC27A4 FLAD1 GPR12 KIF1A CIRSR FITM1 DPH1 ALLC TMUB2 NR2F6 OARD1 CDH17 KDM5C GSTZ1 CRLS1 TMOD3 METTL23
ANKRD24 MORF4L2 EPHB2 ATP6V1D KIAA1549 NYAP2 SLC22A24 WNT9A SLC3A1 PRP4K RLN3 NUDC PRMT7 ACCSL NIPSNAP2 PROSER2 MRPS25 PFKM S100Z CRELD1 FAM186A MED17 ARIH2 SPINT1 SLC25A13
PGAP3 PON2 PSMD2 FBXL3 PPP4R1 RPS6KA1 RBM42 NUSAP1 GOLT1A PLD6 POLR2L ETHE1 CDCA7 AKT1S1 PRDM8 BACE2 UBE2V2 ZNF474 HNRNPUL2 MROH2A HACL2 RPL29 ANP32A PLSCR2 OR8S1
PHF23 PPEF1 ITFG1 APH1A FBXO9 ARSL MTFR1L CLPTM1 IL10RB PAQR9 EIF2B5 TSC22D3 ATP5PD NT5DC4 CSNK1G3 TAB2 NRK FNBP1 CDC37 FAM193B SCCPDH ABHD11 CYLC1 NXPE4 IFT43
ANXA6 TOGARAM2 TMEM150B CPSF1 PRR7 CLN3 BPIFB6 KANK4 ATP5PO RPS2 CREBZF USP19 ACAD11 METTL21C SEPHS1 CNIH3 SMUG1 ODAD1 MRPS2 SKIC3 CLDN4 ASXL1 ELOB NUDT5 LIN28A
CD37 SLBP MZB1 POLRMT CYP2C18 ASCC2 CREG1 CPT1A DHX36 GNL2 SLC25A6 SCYL2 TGFBR2 MKX STPG4 APOL5 WLS SEC24C TBL1XR1 AKR7A2 ADTRP NAGS SPATS2L SMARCD1 COPS5
GADD45GIP1 DNASE1L1 QRFP CDC20B LMF2 MRPL20 CAVIN1 PSMB10 IGSF9B ATP12A MAN2A2 HMOX1 SEC61G USP33 SF3A3 KLHL34 CALML3 MBOAT7 SHROOM3 ACSL3 SNX13 C2CD4B YJU2B TEPSIN ZNF789
GPR83 ISG20L2 MYD88 PIAS1 ERP29 AK2 RBBP7 RPL32 DDX41 IRX6 MRPL48 COA6 DEK ZBTB38 MRPL53 PIP5K1A IRF3 CNOT7 CRYL1 DDRGK1 SEL1L3 SESN1 FAM76B BARHL1 TRAPPC6A
CABP5 VRTN HPS3 INSIG2 ALKBH5 TPM2 CD52 FHIP1B COLEC10 MRNIP ARF3 SLC52A1 PDZD9 DNASE1 GINM1 TSC22D4 HPGD PLIN2 CCDC107 IRS4 CDK18 LGR6 DDX54 FRG1 ZNF648
MAPKAPK3 SRRM1 SFRP5 TCF25 ANG UGT3A2 SLC25A39 H1-3 CCT3 ATG4D TMEM50A MED21 KEL NDUFB4 ANKRD34C MGP ABHD3 SP100 MKRN3 AATF TMEM63B AGR3 WIF1 GNAI2 AKR1C3
UCK2 MCM3AP TMEM183A IFNB1 NSFL1C RAB35 PPIL3 ZBTB7B NR2F2 SPDYC RBCK1 EDNRB RPL28 PRRC1 TMEM33 RPS20 AGPAT2 GRAMD2B PM20D1 NKPD1 OLA1 KLC4 MAGED2 CIRBP ITGA5
EI24 GREM1 AKAP13 SMIM20 PODNL1 SNX31 RNF128 MGST3 HEBP1 NMD3 RAB8A ERAP1 STAC2 FBLN7 NHLH1 CUX2 RDH11 MALL MTRES1 LMO7 SMPD3 FIP1L1 QPRT MAP3K19 RPL21
GLDN PURG NLRP12 POLR1D FAM8A1 SPMIP8 ARHGAP40 ZRANB3 GPS2 NLRP13 TMEM184A RHBDL2 NFX1 MFN2 AP2B1 PITPNA PGC PPM1A CSF3 PALS1 ABCG4 ZFPL1 HSD17B4 KCNK1 CREB1
DCST1 TOP2B FBXO22 MRGPRD RABEP2 CRK TMEM154 KIF3B SARNP TOMM5 SPOUT1 GEMIN7 GLG1 MS4A5 TTC38 ASAH2B TSNAXIP1 CYSTM1 EEF2 RAB8B MED24 DNAJC22 FOLH1 ADRM1 RPRD1A
FOXS1 SCOC CCDC124 PHETA1 COL6A3 MT1E HMGN4 CPE HNRNPLL EIF2D NCBP2 NGDN SMIM7 PDXP OR6K3 CHID1 RPL7L1 TMEM205 ADAM30 SLC40A1 FMN2 CBR3 TPPP3 PHGR1 SERP1
SLC33A1 SLC38A2 FAR1 HMG20B SCAMP3 LIMS1 FRMPD1 GOLGB1 SYNGR4 SNRPB2 LIMA1 LENG8 DERL2 SLC35F4 COQ4 GCHFR ITIH6 RAB3B EZH1 BPNT1 RSU1 KAT5 NR1I2 PRKAG1 SECTM1
SLC6A8 GPR45 TOR1AIP2 RPS12 SGSM3 GPC2 JUN CCL13 NHSL3 SDHC IFITM5 ABCF3 DDIT4 BFAR GPR4 CDH9 GLMP MRPL19 ZC3H15 ERBIN GARIN1B ARPC4-TTLL3 M1AP GYS1 MRPS30
CD81 RPS4X CABP1 TOMM20 CSDE1 CCDC91 TBX20 MGMT ACSM1 NDUFA6 SEPTIN8 CYB5B PCNP FYRD1 CENPT TRAPPC10 FBXW2 MANF SPRY2 THOC2 SYNPO2 ERLIN1 HSD17B11 BCAS2 MEP1B
SURF6 TGOLN2 ZNF667 FAM161A ZG16 GARIN6 USH1G RPS13 ZNF638 IFITM2 CCDC69 CCDC90B NFIX IFI16 RTP3 NRIP3 PLEKHS1 ENTPD7 MED15 NR5A2 NTMT1 OR10S1 RELA IFI30 COG5
TM7SF3 ISOC2 SEC22C IDH3A MCRS1 COMMD9 ANO10 MRLN GPAT4 DAZL TRAP1 PCBP3 LMAN2 SPOCK1 SPINK4 RPS6KA6 EMC3 EPSTI1 CCND3 UQCRC1 NAA50 RTL8C CCL11 LRRC3 APOA1
SP140L C1GALT1C1 COA3 LAP3 FFAR4 PIH1D1 LGSN RANBP1 TMEM135 LGI3 UQCRB CST9 NEMF HINFP TREML2 CHRNA1 ATP5MC1 PSMF1 HARS1 RRM1 SAR1A DHRS11 TMEM207 ISG15 CLXN
RAMP1 GBA1 SURF4 VPS37A PTGES3 SPATA12 ZNF280A CCNT2 RWDD1 RPL36AL CYP2J2 MAB21L3 CNIH1 KLF4 UNC13C DDAH1 IARS1 TIMM10 BTBD8 PTPN18 SLC12A7 CREB3L1 DEGS2 BMF TRPV6
PKP3 ZFHX2 NDUFS6 ANKLE2 UBE2B TENM2 EFNB2 HMOX2 TIMM44 MTUS2 RGMB SH3BGRL3 UBE2R2 NCSTN AARS1 LRRTM3 DGKZ GPR22 MSRB2 SET SAMM50 CMYA5 MRPS15 SMPD4 NECAB3
FUBP1 H3-3B CLDN11 SNU13 ZFAND1 AP3M1 MRPS27 MRPL43 PBLD SLC35F3 CD302 H1-2 HNRNPU LRRC8D RNF186 AIMP2 VPS37C PTGES2 JMJD6 APOBEC1 ITM2C STIP1 DISP3 TSG101 KIAA2012
ATIC SSNA1 ADD3 INTS14 HSD17B2 PHF5A SKAP2 DSTN DDC OLR1 FKBP9 SSMEM1 HDDC3 ZNF214 EFCAB3 CDK8 LRRFIP2 DNAJB9 ALDOC KCNJ2 DRAXIN PABPN1 IL36RN SIRAL1 STRBP
RTF2 NR0B2 ARCN1 LHX6 SLC7A9 RBM25 CLEC17A TRIM67 EFHD2 UBAC1 CLIC4 GNB2 CDIPT NAT16 C8G TACR1 VPS54 OR4X2 REEP6 PSMB5 RAB43 P2RX2 PRR15L H2AC12 DNAJA2
RNF5 H2BW2 TLR9 OSTC DHCR7 CCDC82 RUFY1 DMRTA2 ERGIC1 TMEM87B HDGF PLSCR1 TRMT11 HLA-DRB5 B4GAT1 SLC5A6 MAPKAPK2 CYP2S1 OR52E2 RPS10 CDK4 NLRP7 HDAC2 USO1 YPEL5
ATP5MC2 CLDN15 APRT ZNF569 HDHD5 LSM1 ESRRA VWA5B1 CASP1 CMTM2 GPER1 HNRNPF AMZ1 VAPA TNFSF10 PRDM14 TMED4 G3BP2 LRRC59 SMNDC1 ALOX5AP APOL3 SRP72 ZNF620 RALGAPA2
RMP64 TIPRL DGLUCY LCOR OR2D3 ZNF66 PRSS48 UNG IL17RE SLAIN2 UFM1 TPK1 PTTG1IP GMDS TMEM35B HIP1R MX1 PAQR3 ITPRIPL1 SUCLG1 INO80C COQ8A ILRUN PYGB CRACR2B
NDUFAF2 ERAL1 CCDC13 ZNF664 BAK1 LCT CFAP46 GRM5 YPEL1 HMGCS2 IFI6 SLC20A2 NALF1 MSMP NXF1 SPOP ANO6 GMPS FAM114A1 PRRC2A IGFBPL1 DISC1 TMSB4X DHX38 CCDC158
FUT8 SUN2 SEMA6A SREBF1 AKAP17A PSMC2 EEPD1 GUCD1 TM6SF2 UBE4A PPIL2 GALC NDUFA3 MTERF4 HMGB1 DENND1C TBC1D22A MICALL2 SETD4 MIGA2 RSAD1 RGS7 ADGRG7 ARHGAP5 TRIP4
KLHL24 FGFR1OP2 GOLGA4 ERP44 STX8 UBP1 PTP4A1 CPSF6 RABGGTB HOXD12 TLK1 B3GNT3 CALHM3 DRD1 TCAF2 TIA1 PSMD9 ACTL6A INTS3 TAX1BP1 TERB2 ITGB1BP1 TMEM126A SYCP2L TMEM14C
SIAE SLC16A5 YWHAH FASTK ATG3 ARL6IP1 MON1B OR8U3 SIX2 BUD31 CAPRIN1 MYDGF RBM8A EMC9 RAB7A SF3B6 SYCE1 MRPL10 DYNC2LI1 SLC5A1 TBX22 ANKRD49 MAP3K11 ADAM29 USP44
FAM180B ST8SIA6 CAPN2 FFAR3 ZYG11A SEMA6C ACBD4 ZFYVE19 ZNF768 COL4A2 RBM17 AP1M2 LAPTM4B EMP3 INPP5J CNBD2 CD53 RPN1 SIL1 SALL1 TSKS SNAPC3 CYP4Z1 OAZ3 ST20-MTHFS
ARAF CD2AP TMEM80 ACAD10 BABAM1 PNPLA2 SAFB NDUFV2 ABCC2 CES2 TRA2B OR6P1 UBN1 MAPK8IP2 IMP4 MRPL36 UBTF EDA MRFAP1L1 ATP8B1 FAM120AOS CHI3L2 UTS2 TBX18 ELAVL2
TIMM17B MRPL23 LPGAT1 NLRP6 COPG1 SF3A1 KRTCAP3 PRTG VAX1 RFPL4A TMEM176A CCKAR SLC22A5 CLDN8 DMTF1 ZNF692 RBIS RAPSN DCTN5 REEP3 EPB41 CNOT2 S100A4 DNAH10 GALNT12
RMND5A KLF3 ATP5F1C CMTR2 SULT1A2 PIEZO1 NT5C GALNT14 FARP2 BNIP2 PRRG3 COG4 CPVL WDR82 TMED2 PLPP5 PPIH MAGEB1 TIGD3 DRC11 RPL19 PPM1G ZNF71 PPP1R8 MARCHF10
BSDC1 NR3C1 ELAVL1 RHOT2 IL2RG TMEM170A NDUFB11 PRKAB1 DRC7 NAT9 NFKBIZ CSRNP3 SP8 TFG POMK HINT2 GPR3 MRPL13 COPA SMYD2 UCP3 VOPP1 SLC2A4RG KCNC3 SMDT1
PCBP4 GBP7 CPB1 COQ9 CCDC15 DCTN1 SLC39A9 ECSIT PAXX DHH ACADVL CLCN7 SRRM3 ANXA13 AADACL4 SCYL1 RPL14 GABRA2 PPARA CAPN1 FMO1 CHD1L TMIGD1 CHMP5 SPACA9
TOP2A CBR1 DECR1 TLDC2 SERBP1 GNA13 ZNF497 DST CDR2L CHMP2A SLC39A5 COX7A2 UBE2A NYAP1 SEC11A SNX17 HIBADH EXTL1 RHOF EFCAB6 H3C7 NEUROG2 RPS7 SEMA3E COX7C
SLC35C1 KIF25 RGS1 FABP2 AFG2A AMDHD1 ACOT7 IFRD2 SIVA1 S100A14 GALNT6 JKAMP BLCAP MIDN SPTBN1 CA9 PSMB6 KHK EIF4A2 GPR21 TSPAN14 ATP8B3 TGFBI SLAMF7 MRPL33
PTPRQ MED25 CARD8 ARL2BP LRRC4B UBE2Q1 MT1X CNN3 CHGA SCO2 IGFBP4 ZMIZ1 SOFU1 SLC25A4 EIF3B JPH3 PSMB11 SPAG7 KLHL11 KLK1 FSTL5 OR2K2 RNF150 ZXDA ZNF233
NOC2L RSPO4 BLVRB RPS25 CKLF URI1 TTC7A MXRA7 BPTF C1GALT1 TNFRSF10B PDZK1 DERL1 ARHGDIG PLA2G6 HNRNPD DRG2 SYAP1 SMTNL2 SFSWAP FAHD1 PAICS APOE SRRT MTMR4
PTDSS1 PLAAT4 ZNF682 LRP5 TM9SF3 MEPCE USP3 ADIRF NUB1 HNRNPA0 COX6A1 BPIFB3 GTF2I FBN3 TSACC TMSB10 OR5V1 LMNTD1 PTMA CSNK1G2 ZHX1 HNRNPH3 FAT1 PRAC1 ABCC6
ENTPD4 HNRNPM TMEM132C TRAPPC4 ATP5MK ANKRA2 SS18L2 SORBS1 IFNE RAB30 OR51T1 SRGN GUCA1B RSL1D1 STAG2 LYPLA2 TRIM47 PNPO EDAR RPL36A MRPL11 FAM186B DGAT1 ANKRD34B SOX8
FAAP24 PEX19 KCNA10 CAV3 ITPKA FAM89A CMAS TWF2 NDUFA5 EXOC4 UQCC1 RPL35A SAFB2 ZG16B DNMBP FXR1 LEKR1 TRAPPC8 CNIH4 CLDN2 ARHGAP45 CTSK BAALC PCDHA6 SLX1B
TCEAL4 PARP6 CORO7-PAM16 FNDC3A SIRAL2 PMPCA RALY TIMM13 DNAAF3 EFCAB10 CTNNA1 BEND4 TRIP10 AKAP7 EFEMP1 TYK2 GGA1 GAB4 COL24A1 TKFC ARL16 RGS6 AFAP1L1 IGFALS CDH8
CACYBP ECHDC3 FSTL4 SLC15A3 TP53INP1 MACROH2A1 BLOC1S1 NDUFB5 PLD5 COX7A2L RPL22 DUSP22 SLC12A2 DDX53 ZNF410 NOAZFP KRT40 CIMIP2A ANPEP CLEC4C SMPDL3A GOLPH3 CNTF SCN9A UTS2B
RBM22 PTBP1 UBL5 RPL35 CWC25 MOB1A MAGT1 GLT1D1 FAM131C MGST2 RBM34 FRYL UNC45A RPL37A TMEM129 MTPN ILF2 MICU1 SLC51B THRAP3 RTP5 FAM3B VIL1 RNASEK NCOA1
PFKFB2 SMARCD2 SPRYD3 VWA2 MRPS26 LETMD1 PGGHG COLGALT2 PCF11 NOL7 TOMM22 TMEM65 FGD6 PITPNB CDK16 ALAS1 S1PR4 PABIR2 QSOX1 RNF123 RDH5 RESP18 NPC2 OR8K1 ZFHX3
LEMD2 HMX2 PDCD1LG2 MLXIP ZFR RPL31 UPF1 ZNF90 CALCOCO2 GALK1 EXD1 TMEM266 ZNF157 WEE2 RER1 ORMDL3 GUCY1A2 PTOV1 EHBP1L1 LAMTOR1 FGL2 HBB CCDC68 RFX5 IFIH1
HSPA9 MON1A UBE2N CRISPLD1 YIPF5 ATP5MG TCN2 SNX2 PIH1D2 EDEM2 MTREX CYP27A1 RAB5IF CXCL11 SPX HTR1E ESD OXCT2 NELFB HNRNPC KDM3B ERGIC2 PLA2G5 CACNA1E TINF2
VSIG4 TARBP1 RPL6 H3C13 NR1H2 GCNT4 NAPRT SULT1E1 PTPRF SRPK1 CISD3 CCDC47 EVX2 SEC23A DES SPI1 STARD3 CFAP251 ACAD8 DHCR24 CDK10 ORMDL1 ABHD1 ACTR1B NDUFA9
DNMT3B PEBP4 SERPINB6 ADGRB1 SLC25A44 GTPBP6 EIF6 SCD PSPC1 ARF5 ATRAID ITGA7 KCNK5 SHROOM2 SLC35F5 ARFIP2 P4HB MAIP1 SERINC2 BTNL3 FARSA CNTN6 SYPL2 SKIC8 HACD3
GRAPL SDHAF3 TM4SF1 PNN NAALAD2 PARP3 MRPS33 LMO4 PAXBP1 GGA2 MBOAT1 HAL ALOXE3 IFT25 SMARCC2 CES5A B4GALT4 KRT20 GOSR1 DACT2 RARRES2 SLC38A10 KPNA7 ENAH DEFB129
ABR RMND1 CEACAM16 SOWAHA KDM4A EPHA6 VSIG10 TIMM50 CDK5RAP1 ACADS PAM16 PYGO1 CDHR4 RNF121 ATOH7 PLCB3 RASL10A TMEM94 DYNLL1 CNPY3 MBNL2 CAPN15 PIWIL3 LASP1 GON4L
ADAMTS15 KTN1 OTOP3 ZDHHC6 SRP14 NEU2 LRRC47 METTL24 BET1L PDE11A TMEM17 CCDC186 ENY2 MARCHF5 CD47 PCCB EHHADH RPS27L DCTN2 DIAPH1 MEGF11 LRRC73 NUP54 NDUFS3 PRSS55
CORO2A EXT2 CERT1 AHCYL2 BTG2 TAGLN XDH MLPH KYAT3 CALML4 GOT1L1 ORMDL2 KLF13 GPR132 PLXNB2 PUDP ROGDI CACNG5 AQP10 USF2 NKTR QRICH1 MCMDC2 BLOC1S2 CARD10
ZNF530 SSU72 LMAN1 SLC6A5 MRPL44 ATP6V0A1 AGR2 TGM5 SCN4A PTMS SLC38A4 EMILIN1 YTHDF2 TXNL4A ARHGAP32 THOC3 TMEM151A ST13 CYB561D2 MPEG1 CHST8 ROPN1L MYH15 ATG16L2 EIF2S1
FAM3C FGF9 RAB6C MRPS35 DHX9 ATG12 ARHGEF16 GCSAML CRTAM FAM50A PAX4 INSYN2B ROPN1B FUBP3 GNPTG DHRS9 CD59 RPS14 LGI1 FAM167A ACBD5 DPYSL3 AKAIN1 CCNG1 ETFDH
ANP32B CHCHD2 PRODH ZIK1 ZBED1 UNC93B1 IDH2 IAH1 ATXN3L THSD7B AOX1 TNFSF18 SLC36A1 TAF11 MRPS22 NINJ1 SORCS3 SFTPA2 SUMO1 ZFHX4 RBPJ CA2 ENOX1 ERAP2 PHACTR3
TRMT112 AMT CREBL2 SYK DNAJC15 SIM2 PDHX SPCS2 PRPSAP1 FASTKD1 MT1G CPA1 ATP10B CAMTA2 TKT DLX3 SEMA3A YTHDC1 RTKN2 KRT18 NPNT PPFIBP2 RFESD BDH1 PNPLA6
SYF2 FMOD NID1 CSNK1D OSBPL7 FADS2 TRPM1 SUPT4H1 LRBA CHMP4B HNF4G TRAPPC12 TXNDC17 LAMTOR4 TBC1D17 SLC1A6 ACY3 GRSF1 LRPPRC C1S GPR35 EFNA5 BBS2 AMN PCMTD1
USP22 TSC22D1 GULP1 RB1 HTR1A ATP5ME PIWIL2 RAD21 GPR137C ZNF547 PFDN5 SLC4A9 TLX3 YBX1 SCAMP2 FAM78B POPDC3 NAXE PGLYRP4 SOX13 VPS39 EIF1 PDCD5 ZNF3 PKP4
PPID PHKB PLBD1 TRIML2 ZNF484 AHSP CYFIP1 TDRD12 PCBP2 ARHGAP12 DAG1 TMEM9 MRPL47 TENM1 DBX1 TDP2 CTSV MYCBP FBXO3 POLD2 NOSTRIN MFSD1 C1QB RAB2A DHRS1
SLC25A46 PHAX CAMLG GLYCTK GGT6 EDC4 DHRS7 MRPL34 TMUB1 PLPP2 OR10V1 FAM216B BNIPL ANKMY2 MUC6 PECR CRPPA HSPA5 MAP7 PTPN3 DGKD G6PC3 CPNE3 MAP7D2 LLPH
NDUFS1 IDH3B KCNQ3 EXOC3 COX6B1 MAU2 ACAP3 COMMD6 SELENOF SLC39A11 ATXN2L ATP2A3 SCEL IER2 TMEM37 ACSL5 UQCRQ LIPF UGDH TTLL1 MRPL45 SLITRK2 CAMK2N1 H1-0 ACBD7
TMEM252 ADI1 DDX56 OR1Q1 UPP1 PTPN13 BICC1 IGSF8 SLITRK5 TJP3 KCNA5 PTPN9 FUT3 CKB GPD2 PLVAP OLFM4 GALNT1 MUC4 TM2D3 CAPN7 WDR70 NLRP4 RBM5 PCBP1
PPIG ZC3H7B ELOVL5 FERMT3 WDR88 PCTP DDX24 DCAF5 DCN PCK2 ITGB2 RAP2C NDUFS7 UBQLN1 CCL21 NUCB1 KCTD9 RTL8A H4C7 PLAAT2 TMBIM4 IFI44 H1-4 ANXA9 LYG1
VHL DPT RAB10 DENND4C RUVBL2 NGLY1 DAPL1 MTUS1 PLEKHD1 NKIRAS2 OR51G1 OR4C16 DMBT1 EGLN3 ARV1 PARP9 VAPB TEKT2 SLC5A9 SCAP CCDC141 LACTB2 UBXN4 REG1B VAT1
CDH18 PAPSS2 CES1 ITPRID1 KCNQ1 SLCO2B1 MAP9 PHKA2 SHISAL2B TRAK1 LYPLA1 TAGLN2 OR10D3 PCDH17 HNRNPA3 TBX19 TREML4 RTL4 PTS IYD FGL1 HMGB3 CEBPZ APOD EIF4B
ARSD KY GSG1L SYNPO2L PIGS ATP1A4 PRM3 SREK1 UQCRC2 NFYB ATP6AP1 RXRB ARL6IP4 TMEM167A RAB41 DCSTAMP AP1AR POLE4 MYO5B ADNP ERCC1 DERL3 DNAJC3 ACO2 GNPAT
UBA2 NCAPH2 CCL24 DPEP1 TNFSF4 KHSRP LRIT2 DCAF6 AK3 HOXB6 NABP1 SLC44A1 DYNLL2 WNT6 STX4 RPIA RNF207 PTPRC DYNC2I2 A2M OR10X1 CREB3L3 HCLS1 YKT6 SYCP2
ABCB8 NRP1 COX11 ATP6V0E1 KARS1 PARP12 MRPL1 EIF5AL1 PKNOX2 CRBN H4C15 H2AC7 PDCD10 FXYD4 CCT7 IMPA1 CCAR1 TMEM165 TNFRSF11A PHB1 CYTH3 TP53I13 MAEA AGBL1 MTTP
FUOM PRAME KPNB1 NT5E ZNF660 TBC1D15 ANKRD33B MLF2 RFPL4AL1 ZNF146 PDZRN4 TPD52 HDAC10 ADGRF4 PEF1 METTL3 CNBP EN1 EIF5 CPQ SLC25A28 PRELID1 MAGEA11 ODAD3 CCNB1IP1
SYNJ2BP PSMB1 B4GALT5 SLC13A2 RAB4B OR4K15 ETS1 TMEM43 ETS2 FUCA1 SCARB2 TSPAN1 VPS26B FBXO25 RHOG ASTL IRAK1BP1 DNM2 EHD1 CCDC8 SCARF2 STX7 CEACAM4 RPL27 SNAI1
GTF2E2 WNT7B RRAGC SST RIOK3 F7 ECHS1 PRKAB2 PDCD6 YWHAZ RDH10 CHGB CCDC185 TAF1C MOGS SIGLECL1 WARS1 SREBF2 WNT16 MPZL1 PJVK ERH F11R GOLPH3L GLRX5
RASSF7 MPPED2 ZNHIT1 NMNAT2 SUMF2 SBF1 NDUFA11 SIRPA HSF4 KCNN2 TEX14 GART PATL1 MYO1E ENPEP GCLM DCC HEY2 ZNF891 NRN1L POLR2F CYB5A DVL1 APOC3 PQBP1
BDH2 PLN MRAP RASL11A GPR139 TCTA DMRTA1 GALE PCID2 SLC71A2 HOXC11 PTCD3 H2AC14 BTNL8 BANF2 MRPL9 SETDB1 NCOR1 AQP11 ZNF385D TFDP2 TRPV4 TUSC3 HLA-C ATP5MC3
EIF1B RGS2 PPIB EML3 MEP1A FAM13A HEATR9 SAXO5 RARA ECI1 LMNA DEFA6 TMT1B TPRG1L ZNF706 YIPF1 MT2A EXOC1 STARD8 ACOT8 LBR CHD4 PRPF40A DSG2 FIS1
EIF4H EFCAB12 FBXL5 KLK10 MRFAP1 IQCC FBXW5 TMEM256 TP53I3 WFDC8 VPS26C SDF2L1 HAUS4 SLC37A1 ILF3 WNT8A PDK4 NR2C1 EXOC7 ADGRB3 SLC71A1 JAGN1 VPS28 NDUFAF3 MCIDAS
USP9X H2AC1 TMEM106C SCN2B CORO1C PEA15 ABI1 AFF1 FGFBP2 PXMP2 MTG2 ARFGEF2 DNAJC2 NAE1 S100A13 GABRA4 FLT3 AP1B1 TAPBPL SLC52A2 SLC22A23 ANKRD13A IGFBP2 ACBD3 LUM
MYORG PHF11 APLP2 COL6A1 PRR33 RAD9A TPH2 SNX1 AFG3L2 SPARCL1 KHDRBS1 TMEM176B CTTN MAZ NUCKS1 UBE2QL1 MICOS10 UQCR10 PLXNB1 CLDN7 BEST3 ARHGAP18 GRM3 DNAI3 TMC5
TMEM230 MGAT5B SFI1 CC2D1A COPS7B CYP51A1 MRPL51 TIAL1 NDUFV3 HSP90B1 CYBRD1 TNFAIP2 H2AZ2 TMPRSS11F MIB2 PSMD13 TRIM7 ZFAND2A VASP PPWD1 EIF3K CD320 KIF18A VSIR TPT1
FASTKD2 SELENOW EFNA1 PDE4DIP MAGED1 ACADM ADH6 ABCE1 OTP ASDURF NDUFAF4 ANTXR2 NELFCD TSC2 DPF2 PPP4R3A MINAR2 GALK2 PARVA PUM1 GDF10 CARMIL1 RPL26 PHF10 USP47
LPCAT4 JCHAIN SLC37A3 ERCC3 PRAP1 MPV17 DEFB121 FGFR3 CD27 LOC102723553 DENND2B ATP5IF1 NPY5R IRX1 GSPT1 TRAPPC5 TLE5 PI4KA WNT2 ESPN MISP PLSCR5

Gene set: DUODENUM
